Benign familial neonatal epilepsy ORPHA:1949
Homo sapiens, Enrichr library Orphanet Augmented 2021

Set type: genes associated with a disease
Resource: http://www.orphadata.org/

Genes (102):
CTNNA2, NEFM, CTNND2, LRRTM1, KCNIP1, NRXN1, ATP2B3, CPLX2, TMEM151B, SYNPR, STMN4, CHRNA4, SLC35F1, GRM5, GRIA4, KIF1A, SNAP25, JPH3, GAP43, ASTN1, PTPN5, PCDH8, NXPH1, VSTM2B, TCEAL5,
CELF5, KCNJ9, TMEM59L, SNCB, KCNQ3, RIT2, ELAVL4, OLFM3, ADCY8, LRRC3B, SEPTIN3, KCNQ2, NCAN, TTBK1, SCRT1, SNAP91, LINGO1, ERC2, BSN, GRM3, CELF3, SULT4A1, LRRC4B, HPCA, CCDC177,
ZDHHC22, NRXN2, NSG2, LY6H, SLITRK1, RBFOX1, SYN2, PSD2, UNC79, CDH22, GRID2, ADGRB3, HRH3, TMEM179, TMEM196, GDAP1L1, KCNC1, SYT4, PLPPR5, BRINP1, CA10, CNTN2, CLVS2, LHFPL4, TCEAL2,
UNC5D, CACNG7, CAMKV, ST8SIA3, CRHR1, CACNA1B, OPCML, LRRTM3, KIF5A, ASIC2, GABRG2, CDK5R2, SH3GL2, ADGRA1, STMN2, RGS8, UNC13A, ELAVL3, MMD2, KIF5C, PAK5, ACTL6B, ADCYAP1R1, SLC8A2, SLC17A6,
TAGLN3, GRIA2
